actin cytoskeleton organization
Mus musculus, miEAA, miRPathDB GO Biological process mature

microRNAs (1):
- mmu-miR-142a-5p
